Gene set: ube2d2
Organism: Homo sapiens
Source: Harmonizome dataset GeneRIF Biological Term Annotations
Set type: biological term
Association: gene-biological term associations from literature-supported statements describing functions of genes
Measurement: association by literature curation
ubiquitin-conjugating enzyme E2D 2. Regulated degradation of misfolded, damaged or short-lived proteins in eukaryotes occurs via the ubiquitin (Ub)-proteasome system (UPS). An integral part of the UPS system is the ubiquitination of target proteins and covalent linkage of Ub-containing proteins to form polymeric chains, marking them as targets for 26S proteasome-mediated degradation. Ubiquitination of proteins is mediated by a cascade of enzymes which includes E1 (ubiquitin activating), E2 (ubiquitin conjugating), and E3 (ubiquitin ligases) enzymes. This gene encodes a member of the E2 enzyme family. Substrates of this enzyme include the tumor suppressor protein p53 and peroxisomal biogenesis factor 5 (PEX5). Alternative splicing results in multiple transcript variants of this gene. [provided by RefSeq, May 2013] (NCBI Entrez Gene Database, 7322)

Genes (3):
UBE2D2, FBXW2, GCM1
